biomineral tissue development
Mus musculus, Gene Ontology annotations

Formation of hard tissues that consist mainly of inorganic compounds, and also contain a small amounts of organic matrices that are believed to play important roles in their formation.

Identifier: GO:0031214
Parent terms: is a tissue development; part of animal organ development
Child terms with annotated genes: bone mineralization (67); tooth mineralization (28); otolith mineralization (5)
Aspect: biological process
Evidence codes: IBA biological aspect of ancestor; IEA electronic annotation; IMP mutant phenotype; ISO sequence orthology; ISS sequence or structural similarity

Genes annotated directly (6):
- Ddr2 (discoidin domain receptor family, member 2): involved in, IMP PMID:19900459
- Enpp1 (ectonucleotide pyrophosphatase/phosphodiesterase 1): involved in, IMP PMID:22359666; IMP (occurs in ear) PMID:25260930; IMP (occurs in trachea) PMID:25260930; IMP (occurs in vertebra) PMID:25260930; 1 more
- Fam20a (FAM20A, golgi associated secretory pathway pseudokinase): involved in, ISS; IEA; ISO
- Fam20c (FAM20C, golgi associated secretory pathway kinase): involved in, ISS; IEA; ISO
- Mepe (matrix extracellular phosphoglycoprotein with ASARM motif (bone)): involved in, IEA; IBA
- Slc20a1 (solute carrier family 20, member 1): acts upstream of or within, IMP PMID:27812542

Genes annotated directly: involved in, IEA (4):
- Fgfr1 (fibroblast growth factor receptor 1)
- Fgfr2 (fibroblast growth factor receptor 2)
- Fgfr3 (fibroblast growth factor receptor 3)
- Nt5e (5' nucleotidase, ecto)

Further genes annotated to more specific terms (90):
- Axin2 (axin 2)
- Wnt11 (WNT family member 11)
- Ptn (pleiotrophin)
- Phex (phosphate regulating endopeptidase homolog, X-linked)
- Msx2 (msh homeobox 2)
- Icmt (isoprenylcysteine carboxyl methyltransferase)
- Clec3b (C-type lectin domain family 3, member b)
- Alox15 (arachidonate 15-lipoxygenase)
- Nfix (nuclear factor I/X)
- Tbx1 (T-box 1)
- Sbds (SBDS ribosome maturation factor)
- Lox (lysyl oxidase)
- Stim1 (stromal interaction molecule 1)
- Dlk1 (delta like non-canonical Notch ligand 1)
- Pkdcc (protein kinase domain containing, cytoplasmic)
- Ppara (peroxisome proliferator activated receptor alpha)
- Wls (wntless WNT ligand secretion mediator)
- Cst5 (cystatin D)
- Atp2b2 (ATPase, Ca++ transporting, plasma membrane 2)
- Pth (parathyroid hormone)
- Spp1 (secreted phosphoprotein 1)
- Ibsp (integrin binding sialoprotein)
- Alpl (alkaline phosphatase, liver/bone/kidney)
- Cftr (CF transmembrane conductance regulator)
- Slc24a3 (solute carrier family 24 (sodium/potassium/calcium exchanger), member 3)
- Pth1r (parathyroid hormone 1 receptor)
- Mmp13 (matrix metallopeptidase 13)
- Zmpste24 (zinc metallopeptidase, STE24)
- Eif2ak3 (eukaryotic translation initiation factor 2 alpha kinase 3)
- Tmem38b (transmembrane protein 38B)
- Smpd3 (sphingomyelin phosphodiesterase 3, neutral)
- Otop1 (otopetrin 1)
- Fbxl15 (F-box and leucine-rich repeat protein 15)
- Ank (progressive ankylosis)
- Atg4b (autophagy related 4B, cysteine peptidase)
- Cyp27b1 (cytochrome P450, family 27, subfamily b, polypeptide 1)
- Amtn (amelotin)
- Pikfyve (phosphoinositide kinase, FYVE type zinc finger containing)
- Ptgs2 (prostaglandin-endoperoxide synthase 2)
- Adgrf2 (adhesion G protein-coupled receptor F2)
- Wdr72 (WD repeat domain 72)
- Rspo2 (R-spondin 2)
- Col1a1 (collagen, type I, alpha 1)
- Sp7 (Sp7 transcription factor 7)
- Herc1 (HECT and RLD domain containing E3 ubiquitin protein ligase family member 1)
- Fgr (FGR proto-oncogene, Src family tyrosine kinase)
- Col1a2 (collagen, type I, alpha 2)
- Gpnmb (glycoprotein (transmembrane) nmb)
- Creld2 (cysteine-rich with EGF-like domains 2)
- Prickle1 (prickle planar cell polarity protein 1)
- Cnnm4 (cyclin M4)
- Ano6 (anoctamin 6)
- Rogdi (rogdi homolog)
- Klk4 (kallikrein related-peptidase 4 (prostase, enamel matrix, prostate))
- Fkrp (fukutin related protein)
- Tcf7l2 (transcription factor 7 like 2, T cell specific, HMG box)
- Ift80 (intraflagellar transport 80)
- Nectin1 (nectin cell adhesion molecule 1)
- Ercc2 (excision repair cross-complementing rodent repair deficiency, complementation group 2)
- Ifitm5 (interferon induced transmembrane protein 5)
- Tspear (thrombospondin type laminin G domain and EAR repeats)
- Duox2 (dual oxidase 2)
- Arl15 (ADP-ribosylation factor-like 15)
- Lgr4 (leucine-rich repeat-containing G protein-coupled receptor 4)
- Tcirg1 (T cell, immune regulator 1, ATPase, H+ transporting, lysosomal V0 protein A3)
- Asgr2 (asialoglycoprotein receptor 2)
- Amelx (amelogenin, X-linked)
- Lep (leptin)
- Lhfpl6 (LHFPL tetraspan subfamily member 6)
- Mtss1 (MTSS I-BAR domain containing 1)
- Cer1 (cerberus 1, DAN family BMP antagonist)
- Itgb6 (integrin beta 6)
- Oc90 (otoconin 90)
- Igf1 (insulin-like growth factor 1)
- Aspn (asporin)
- Klf10 (Kruppel-like transcription factor 10)
- Atf4 (activating transcription factor 4)
- Ccdc154 (coiled-coil domain containing 154)
- Col6a1 (collagen, type VI, alpha 1)
- Otol1 (otolin 1)
- Snx10 (sorting nexin 10)
- Adgrf4 (adhesion G protein-coupled receptor F4)
- Phospho1 (phosphatase, orphan 1)
- Sbno2 (strawberry notch 2)
- Fosl2 (fos-like antigen 2)
- Gpc3 (glypican 3)
- Comp (cartilage oligomeric matrix protein)
- Bmp2 (bone morphogenetic protein 2)
- Hacd1 (3-hydroxyacyl-CoA dehydratase 1)
- Foxo1 (forkhead box O1)
